# 46,XX sex reversal 5

Organism: Danio rerio
Source: Alliance of Genome Resources disease annotations
Evidence codes: IEA electronic annotation

A 46,XX sex reversal that is characterized by genital virilization in 46,XX individuals, associated with congenital heart disease and variable somatic anomalies including blepharophimosis-ptosis-epicanthus inversus syndrome and congenital diaphragmatic hernia and that has material basis in heterozygous mutation in the NR2F2 gene on chromosome 15q26.

Associated genes (1):
- nr2f2 (nuclear receptor subfamily 2, group F, member 2): implicated via orthology, IEA based on NR2F2 (Hsa)

Identifier: DOID:0080943
Synonyms: SRXX5
Parent terms: is a autosomal dominant disease; is a 46,XX sex reversal
